Organism: Homo sapiens
Source: Rat Genome Database disease ontology annotations
Evidence codes: IAGP association of genotype and phenotype

Genes annotated directly (1):
- DNAJC13 (DnaJ heat shock protein family (Hsp40) member C13): IAGP from ClinVar PMID:25393719

Disease: Parkinson's disease 21
A late onset Parkinson's disease characterized by autosomal dominant inheritance and mean age of onset at 67 years.
Identifier: DOID:0111251
Synonyms: PARK21; Parkinson disease 21; Parkinson disease type 21
Parent terms: is a autosomal dominant disease; is a late onset Parkinson's disease
